GO term: purine-specific mismatch base pair DNA N-glycosylase activity
Species: Homo sapiens
Database: Gene Ontology annotations
Description: Catalysis of the removal of purines present in mismatches, especially opposite oxidized purines, by cleaving the N-C1' glycosidic bond between the target damaged DNA base and the deoxyribose sugar. The reaction releases a free base and leaves an apurinic (AP) site.
Identifier: GO:0000701
Parent terms: is a mismatch base pair DNA N-glycosylase activity
Aspect: molecular function
Evidence codes: IBA biological aspect of ancestor; IDA direct assay; IEA electronic annotation; IMP mutant phenotype

Genes annotated directly (2):
- MUTYH (mutY DNA glycosylase): enables, IMP PMID:20848659; IEA; IBA
- PCNA (proliferating cell nuclear antigen): enables, IDA PMID:11005803
